Organism: Homo sapiens
Source: DisGeNET, all sources
Class: Disease or Syndrome

Score 0.3 or more (3):
GRIN2A GABRG2 SRPX2

Score 0.1 to 0.3 (1):
KCNQ2

Score below 0.1, mostly text-mined (11):
ECT ARSA BDNF CDK2 CHRNA4 FMR1 KCNQ3 TP53 ELP4 RBFOX1 PRRT2

Disease: Benign Rolandic Epilepsy
UMLS: C2363129
